Insulin-like growth factor I deficiency
Homo sapiens, Enrichr library Rare Diseases GeneRIF ARCHS4 Predictions

Set type: genes associated with a disease
Resource: https://www.ncbi.nlm.nih.gov/gene/about-generif

Genes (200):
AQP7, FOSL2, CTIF, CHRDL1, BCL6, DCAF8, AQP9, VSIR, TNS1, IL6R, SLC12A6, ARHGEF11, TLN1, PLIN4, STIM1, SCARB2, IL13RA1, C1S, CTDSP2, TNFRSF10C, SERPING1, ABTB1, KIF13A, SPTAN1, CTDSP1,
TEP1, KDM2A, CSF2RB, GASK1B, VASP, GLT1D1, NFE2L1, DYSF, AGPAT3, TGOLN2, MTMR10, ACSL1, SORBS1, PFKFB1, SBNO2, PNPLA2, SCARA5, TECPR2, TXNIP, GPR107, STEAP4, NIBAN1, SIRPA, TLR4, SPTBN1,
BHMT2, DENND5A, NBEAL2, PPP1R9B, TFE3, DPT, HCK, AHNAK, SYNPO, HGSNAT, GSN, NFAM1, BOK, NCF2, TLR8, DNAJB2, CXCR2, PFKFB3, H6PD, CAMKK2, PSAP, OGFRL1, MSL1, EPHX1, APLP2,
NACC2, FMNL1, FURIN, VPS13D, FZD4, WDFY3, MCL1, CNOT12, RHOQ, KLF9, LEP, CHST15, LRP10, CD302, MYO9B, RAB5B, SIDT2, NBR1, ITGAX, PRKCD, KDM6B, LIPE, PBX2, DDX17, GPIHBP1,
GPD1, APOL6, RALGDS, ACSM5, ALDH2, ADIPOQ, CYP4F3, OPTN, TBC1D2B, MEGF9, PPP1R3B, TEF, MYO18A, ZDHHC18, SEC14L1, TIMP2, TRARG1, RXRA, MAOB, MYO1F, RETSAT, TNS2, G0S2, GPAM, NUCB1,
SKI, GNB1, IL17RA, C1RL, EPAS1, PRKACA, PLEKHM2, PHF2, LRP1, HLA-E, WDTC1, SMOC2, ITM2B, ACACB, EHBP1L1, ADD1, FOXO4, MINK1, GNS, ARAP1, ZER1, TMEM63A, PLIN1, PICALM, MED13L,
GAS7, CFH, SUN2, DGAT2, LILRB3, TMT1A, C1R, TMEM127, NLRP1, SLC6A6, FAM168A, MAP3K3, KLF13, ATRN, FHL1, LDHD, PHLDB1, CALCOCO1, CEACAM3, TMBIM1, ABCA8, ADH1B, SIK2, RAPGEF3, GNAI2,
AOC3, KDM4B, PPP3R1, ISY1-RAB43, ATG16L2, IQSEC1, ECM2, PCNX1, MARF1, TRANK1, STK40, ECE1, STAT6, CIDEC, STAT3, SEMA3G, FPR1, RP5-966M1.6, RASSF2, ZSWIM8, PREX1, SMAP2, CDC42BPB, IGF2R, NADK
